MP:0003998 decreased thermal nociceptive threshold
Mus musculus, Enrichr library MGI Mammalian Phenotype 2017

Set type: genes associated with a phenotype

Genes (38):
Gabbr1 Gabbr2 Pitx3 Oprl1 Gabra4 Pde8a Rgs18 Grk5 Grin2a Aff2 Prx Mmp24 Sema6c Cntnap2 Oprm1 B3gnt3 Kcna1 Kcnd2 Adora1 Slc40a1 Frmpd4 Adgrg1 Shank3 Gnao1 Acp3
Arx Asic3 Bace1 Scn10a Ppard Ppp2r5d Smn1 Nfkb1 Cacna1a Ntrk1 Col1a1 Ndn Lmo7
